Gene set: PMC8969903-Table 1.docx-0-ASCL1 ASCL1
Species: Homo sapiens
Database: Enrichr library Rummagene transcription factors
Study: PMC8969903
Set type: gene sets mined from supplementary tables of open-access papers
Resource: https://rummagene.com/

Genes (12):
CDKN2A, CDKN2B, EGFR, H3-3A, H3-5, KLF4, MET, MSH4, NFKBIA, PMS1, RB1, TACC3
